Drugs and their targets in the Therapeutic Target Database (DSigDB)
Organism: Homo sapiens
Each line gives the genes, then the name.

inhibitor of PIN1 -> CHEMBL1091065
inhibitor of PIN1 -> CHEMBL1091064
inhibitor of PIN1, F2 -> 3-(2-Naphthyl)-L-alanine
inhibitor of PLA2G1B -> Petrosaspongiolide P
inhibitor of PLA2G1B -> 2(3H)-Furanone, dihydro-5,5-dimethyl-4-(3-oxobutyl)-
inhibitor of PLA2G1B -> Abyssinone V
inhibitor of PLA2G1B -> Hyrtiosulawesine
inducer of PLA2G1B; drug s of PLA2G1B -> CLOCORTOLONE
inhibitor of PLA2G1B; drug s of PLA2G1B -> clobetasol
inhibitor of PLA2G1B -> LPC-ETHER
inhibitor of PLA2G1B -> CHEMBL465773
inhibitor of PLA2G1B; drug s of PLA2G1B -> Ultravate
inhibitor of PLA2G1B -> Halenaquinone
inhibitor of PLA2G1B -> CHEMBL462699
inhibitor of PLA2G1B; drug s of PLA2G1B -> diflorasone
inhibitor of PLA2G1B; drug s of PLA2G1B -> Verdeso
inhibitor of PLA2G1B; drug s of PLA2G1B -> Hydrocortamate
inducer of PLA2G1B; drug s of PLA2G1B -> PREDNICARBATE
inhibitor of PLA2G1B -> 4-METHOXYBENZOIC ACID
inhibitor of PLA2G1B -> LY 178002
inhibitor of PLA2G1B; drug s of PLA2G1B -> desoximetasone
inhibitor of PLA2G1B -> methylglyoxal
inhibitor of PLA2G1B; drug s of PLA2G1B -> Miltefosine
inhibitor of PLA2G1B -> petrosaspongiolide m
inhibitor of PLA2G1B, NR3C1 -> 1,6-HEXANEDIOL
inhibitor of PLA2G2A -> CHEMBL470757
inhibitor of PLA2G2A -> Oleamide
inhibitor of PLA2G2A -> YM 26734
inhibitor of PLA2G2A, PLA2G1B; drug s of PLA2G2A -> Varespladib
inhibitor of PLA2G2A -> Luffariellolide
inhibitor of PLA2G2A -> Ochnaflavone
inhibitor of PLA2G2A -> 1,4-BUTANEDIOL
inhibitor of PLA2G2A, LTA4H -> 2-(4-phenoxyphenoxy)ethanamine
inhibitor of PLA2G2A, PLA2G1B -> TRIDECANOIC ACID
inhibitor of PLA2G2A, PLA2G1B -> cacospongionolide B
inhibitor of PLA2G2A, PLA2G1B -> cacospongionolide
inhibitor of PLA2G2A, PLA2G1B -> manoalide
inhibitor of PLA2G2A, PLA2G1B -> bolinaquinone
inhibitor of PLA2G2A, PLA2G1B -> cacospongionolide E
inhibitor of PLA2G2A, PTPN1 -> Dysidine
